# blunting

Organism: Homo sapiens
Source: Harmonizome dataset GeneRIF Biological Term Annotations
Set type: biological term
Association: gene-biological term associations from literature-supported statements describing functions of genes
Measurement: association by literature curation

Genes (15):
- AGT (angiotensinogen)
- FAS (Fas cell surface death receptor)
- GCG (glucagon)
- GHRL (ghrelin and obestatin prepropeptide)
- GLO1 (glyoxalase I)
- IL10 (interleukin 10)
- IL15 (interleukin 15)
- IL6 (interleukin 6)
- LDLR (low density lipoprotein receptor)
- MMP9 (matrix metallopeptidase 9)
- NFKB1 (nuclear factor kappa B subunit 1)
- NOTCH1 (notch receptor 1)
- PCSK9 (proprotein convertase subtilisin/kexin type 9)
- SERPINA3 (serpin family A member 3)
- TNNI3 (troponin I3, cardiac type)
